Gene list: small alisphenoid bone
Species: Mus musculus (genes given as human orthologs)
Database: Harmonizome dataset MPO Gene-Phenotype Associations
Description: reduced size of either of the broad curved wing like expanses on each side of the sphenoid bone in adults; may exist independently in the young (Mammalian Phenotype Ontology, MP_0004459)
Link: http://www.informatics.jax.org/searches/Phat.cgi?id=MP:0004459
Set type: phenotype
Association: gene-phenotype associations from phenotyping studies of knockout mice
Measurement: association by various assays depending on phenotype

Genes (7):
BNC2, ECE1, GSC, MN1, PRRX1, PTCH1, SCUBE1
